ultradian rhythm
Rattus norvegicus, Gene Ontology annotations

The specific actions or reactions of an organism that recur with a regularity more frequent than every 24 hours.

Identifier: GO:0007624
Parent terms: is a rhythmic process
Aspect: biological process
Evidence codes: ISO sequence orthology

Genes annotated directly (1):
- Enox2 (ecto-NOX disulfide-thiol exchanger 2): involved in, ISO
